SC-6954 (BRCA1)
Homo sapiens, Harmonizome dataset NURSA Protein Complexes

Set type: protein complex
Association: protein-protein complex associations by identification of protein in complex recovered using IP-MS
Measurement: protein complex by immuno-precipitation followed by mass spectrometry

Genes (170):
FLNA, U2AF1, TBL3, KIF23, RBBP4, RBM10, CLTC, MATR3, BABAM1, CTSZ, AGFG1, SYNCRIP, PKP3, HNRNPUL2, HSP90AB1, PUF60, RPLP0, KHDRBS1, HRNR, TUBAL3, CXXC1, SETD1B, TUBB6, PMS2, HSPA6,
SMARCA5, RUVBL1, CTHRC1, RBBP7, MTOR, NUMA1, AKAP8L, HCFC1, HSPA1L, PRPF19, LYZ, BRCC3, TUBA1C, HNRNPU, RCN1, RBM15, DDB1, SETD1A, RBM7, NUCLEOLIN, DYNLL2, MSH6, SMARCE1, ACTB, DCD,
FIP1L1, HSPA8, VIM, ZNF148, CEP72, PCBP2, DDX17, RFC3, ABRAXAS1, EEF1A1, MTREX, CBX8, RFC5, MON2, RANGAP1, TRIM28, TUBB, DPY30, RPTOR, BRIP1, PARP1, BABAM2, HNRNPM, FAM81A, BOD1,
RBM6, SYNE2, NAT10, HSPA1A, SLC38A10, XRCC5, TUBB3, BARD1, RBBP8, TUBB4B, DDX21, RPL10A, RPL7, RAD51, RPL11, MKI67, RUVBL2, KMT2A, ARAF, BRCA1, NOP2, PBRM1, EXOSC4, DSP, WRNIP1,
ARFGEF1, HSPB1, TOP1, RBBP5, EXOSC10, RPS3A, HNRNPF, DEPTOR, BPTF, HSPA5, TARDBP, NPM1, MLH1, DNAJA1, DSG1, MORF4, WDR5, HNRNPK, EFTUD2, MRE11, CYP2B6, HNRNPH3, CHD7, IRAG2, ZC3H11A,
RFC4, ASH2L, DDX5, HDAC1, RAD50, BACC1, HNRNPD, TUBA4A, RBMX, TUBA1B, RFC2, CCAR2, ZCCHC8, ARIH1, POLDIP3, HSPA4, BOD1L1, GTF3C3, MEN1, PCBP1, DOP1A, LMNA, NCOA6, RPS4X, UIMC1,
NAB1, PAXIP1, PRRC2C, TCERG1, DCTD, FHL3, PALB2, GTF2I, ZNF318, ACTL6A, MAD1L1, ARFGEF2, AKAP8, TOP2A, TOP2B, ABCF2, DYRK1A, LOC100288860, UHRF1, RPS3
